Set: STRADA
Species: Homo sapiens
Database: Harmonizome dataset KEA Substrates of Kinases
Description: STE20-related kinase adaptor alpha. The protein encoded by this gene contains a STE20-like kinase domain, but lacks several residues that are critical for catalytic activity, so it is termed a 'pseudokinase'. The protein forms a heterotrimeric complex with serine/threonine kinase 11 (STK11, also known as LKB1) and the scaffolding protein calcium binding protein 39 (CAB39, also known as MO25). The protein activates STK11 leading to the phosphorylation of both proteins and excluding STK11 from the nucleus. The protein is necessary for STK11-induced G1 cell cycle arrest. A mutation in this gene has been shown to result in polyhydramnios, megalencephaly, and symptomatic epilepsy (PMSE) syndrome. Multiple transcript variants encoding different isoforms have been found for this gene. Additional transcript variants have been described but their full-length nature is not known. [provided by RefSeq, Sep 2009] (NCBI Entrez Gene Database, 92335)
Link: http://www.ncbi.nlm.nih.gov/gene/92335
Set type: kinase
Association: substrate-kinase associations from low-throughput or high-throughput phosphoproteomics data
Measurement: association by data aggregation

Genes (1):
- CAB39 (calcium binding protein 39)
